Organism: Drosophila melanogaster
Source: Gene Ontology annotations
Aspect: biological process
Evidence codes: IMP mutant phenotype

Genes annotated directly (1):
- Parp1 (Poly-(ADP-ribose) polymerase 1): involved in, IMP (part of Cajal body organization) PMID:19229318

GO term: protein localization to Cajal body
A process in which a protein is transported to, or maintained in, a location within a Cajal body.
Identifier: GO:1904867
Synonyms: protein localisation in Cajal body; protein localisation to Cajal body; protein localization in Cajal body
Parent terms: is a protein localization to nuclear body
